microRNA set: cysteine-type endopeptidase inhibitor activity (GO:0004869)
Species: Mus musculus
Database: miEAA, GO Annotations indirect mature

microRNAs (41):
- mmu-miR-3105-5p
- mmu-miR-340-5p
- mmu-miR-669m-5p
- mmu-miR-3572-3p
- mmu-miR-3473c
- mmu-miR-335-5p
- mmu-miR-466m-5p
- mmu-miR-875-5p
- mmu-miR-350-3p
- mmu-miR-329-3p
- mmu-miR-342-3p
- mmu-miR-34b-5p
- mmu-miR-466d-5p
- mmu-miR-451a
- mmu-miR-144-3p
- mmu-miR-466k
- mmu-miR-335-3p
- mmu-miR-466q
- mmu-miR-7214-5p
- mmu-miR-329-5p
- mmu-miR-466f-3p
- mmu-miR-684
- mmu-miR-709
- mmu-miR-7234-5p
- mmu-miR-181a-5p
- mmu-miR-377-3p
- mmu-miR-362-3p
- mmu-miR-467f
- mmu-miR-669f-3p
- mmu-miR-291b-3p
- mmu-miR-466n-5p
- mmu-miR-669c-3p
- mmu-miR-466f-5p
- mmu-miR-466f
- mmu-miR-101b-3p
- mmu-miR-7013-3p
- mmu-miR-466i-5p
- mmu-miR-466h-5p
- mmu-miR-343
- mmu-miR-466j
- mmu-miR-760-5p
